Organism: Sus scrofa
Source: Gene Ontology annotations
Aspect: biological process
Evidence codes: IBA biological aspect of ancestor; IEA electronic annotation; ISS sequence or structural similarity

Genes annotated directly (3):
- ABCG2A (ATP binding cassette subfamily G member 2A): involved in, ISS
- SLC27A1 (solute carrier family 27 member 1): involved in, IEA
- SLC5A6 (solute carrier family 5 member 6): involved in, IBA; IEA

GO term: biotin transport
The directed movement of biotin into, out of or within a cell, or between cells, by means of some agent such as a transporter or pore. Biotin is cis-tetrahydro-2-oxothieno(3,4-d)imidazoline-4-valeric acid; the (+) enantiomer is very widely distributed in cells and serves as a carrier in a number of enzymatic beta-carboxylation reactions.
Identifier: GO:0015878
Synonyms: vitamin B7 transport; vitamin H transport
Parent terms: is a monocarboxylic acid transport; is a vitamin transport; is a nitrogen compound transport; is a sulfur compound transport
Child terms with annotated genes: biotin import across plasma membrane (2)
